microRNA set: Acute cerebral infarction
Species: Homo sapiens
Database: miEAA, MNDR precursor

microRNAs (8):
hsa-mir-124-3, hsa-mir-149, hsa-mir-146a, hsa-mir-196a-2, hsa-mir-196a-1, hsa-mir-491, hsa-mir-124-2, hsa-mir-124-1
